Gene set: wilms
Species: Homo sapiens
Database: Harmonizome dataset GeneRIF Biological Term Annotations
Set type: biological term
Association: gene-biological term associations from literature-supported statements describing functions of genes
Measurement: association by literature curation

Genes (89):
- AKR1C3 (aldo-keto reductase family 1 member C3)
- AMER1 (APC membrane recruitment protein 1)
- ATF3 (activating transcription factor 3)
- BBS9 (Bardet-Biedl syndrome 9)
- BIRC5 (baculoviral IAP repeat containing 5)
- BRCA1 (BRCA1 DNA repair associated)
- BUB1B (BUB1 mitotic checkpoint serine/threonine kinase B)
- CACNA1E (calcium voltage-gated channel subunit alpha1 E)
- CCN2 (cellular communication network factor 2)
- CCN3 (cellular communication network factor 3)
- CDC73 (cell division cycle 73)
- CDH1 (cadherin 1)
- CDKN1B (cyclin dependent kinase inhibitor 1B)
- CITED1 (Cbp/p300 interacting transactivator with ED-rich tail 1)
- CST3 (cystatin C)
- CTCF (CCCTC-binding factor)
- CTNNB1 (catenin beta 1)
- CTNNBIP1 (catenin beta interacting protein 1)
- DICER1 (dicer 1, ribonuclease III)
- DIS3L2 (DIS3 like 3'-5' exoribonuclease 2)
- E2F3 (E2F transcription factor 3)
- EGFR (epidermal growth factor receptor)
- EPHB2 (EPH receptor B2)
- ERBB2 (erb-b2 receptor tyrosine kinase 2)
- EWSR1 (EWS RNA binding protein 1)
- EYA1 (EYA transcriptional coactivator and phosphatase 1)
- GLIPR1 (GLI pathogenesis related 1)
- GPC3 (glypican 3)
- GRHL2 (grainyhead like transcription factor 2)
- HACE1 (HECT domain and ankyrin repeat containing E3 ubiquitin protein ligase 1)
- HGF (hepatocyte growth factor)
- HIF1A (hypoxia inducible factor 1 subunit alpha)
- HNRNPU (heterogeneous nuclear ribonucleoprotein U)
- IDH1 (isocitrate dehydrogenase (NADP(+)) 1)
- IDH2 (isocitrate dehydrogenase (NADP(+)) 2)
- IGF1 (insulin like growth factor 1)
- IGF1R (insulin like growth factor 1 receptor)
- IGF2 (insulin like growth factor 2)
- IL6 (interleukin 6)
- JUP (junction plakoglobin)
- KDR (kinase insert domain receptor)
- KIT (KIT proto-oncogene, receptor tyrosine kinase)
- KPNA2 (karyopherin subunit alpha 2)
- KPNB1 (karyopherin subunit beta 1)
- KRT7 (keratin 7)
- LIN28B (lin-28 RNA binding posttranscriptional regulator B)
- MCM2 (minichromosome maintenance complex component 2)
- MEOX2 (mesenchyme homeobox 2)
- MET (MET proto-oncogene, receptor tyrosine kinase)
- MIR370 (microRNA 370)
- MIR562 (microRNA 562)
- MSX1 (msh homeobox 1)
- MTDH (metadherin)
- MTHFR (methylenetetrahydrofolate reductase)
- NCAM1 (neural cell adhesion molecule 1)
- NES (nestin)
- OSR1 (odd-skipped related transcription factor 1)
- PAX2 (paired box 2)
- PAX3 (paired box 3)
- PAX8 (paired box 8)
- PDGFRB (platelet derived growth factor receptor beta)
- PGR (progesterone receptor)
- PIK3CG (phosphatidylinositol-4,5-bisphosphate 3-kinase catalytic subunit gamma)
- POU6F2 (POU class 6 homeobox 2)
- PROM1 (prominin 1)
- PRTN3 (proteinase 3)
- PTGS2 (prostaglandin-endoperoxide synthase 2)
- RASSF1 (Ras association domain family member 1)
- RBM4 (RNA binding motif protein 4)
- RET (ret proto-oncogene)
- S1PR2 (sphingosine-1-phosphate receptor 2)
- SALL4 (spalt like transcription factor 4)
- SLC2A1 (solute carrier family 2 member 1)
- SOSTDC1 (sclerostin domain containing 1)
- STAT1 (signal transducer and activator of transcription 1)
- STAT3 (signal transducer and activator of transcription 3)
- TERT (telomerase reverse transcriptase)
- TP53 (tumor protein p53)
- TP73 (tumor protein p73)
- TRIM37 (tripartite motif containing 37)
- USP18 (ubiquitin specific peptidase 18)
- VEGFA (vascular endothelial growth factor A)
- WNT5A (Wnt family member 5A)
- WT1 (WT1 transcription factor)
- WT1-AS (WT1 antisense RNA)
- WTAP (WT1 associated protein)
- WWOX (WW domain containing oxidoreductase)
- YAP1 (Yes1 associated transcriptional regulator)
- ZNF224 (zinc finger protein 224)
